Regulator: Ercc2 (excision repair cross-complementing rodent repair deficiency, complementation group 2)
Species: Mus musculus
Database: RegNetwork

Targets (70):
Xpc, Tcea1, Cdk7, Gtf2b, Gtf2h3, Taf1c, Ddb2, Taf9, Eloa, Polr2l, Psmc5, Ercc8, Polr2j, Xab2, Rpa2, Ell, Polr2k, Polr2h, Polr2e, Ercc5, Taf1, Taf4, Polr2i, Tbp, Gtf2e1,
Ddb1, Rpa1, Rpa3, Ercc6, Slc25a5, Supt4a, Polr2g, Fen1, Gtf2f2, Xrcc3, Ercc3, Taf1b, Polr1c, Polr1b, Gtf2a1, Ncbp1, Xrcc1, Polr1a, Mnat1, Polr2d, Nelfe, Rrn3, Gtf2f1, Eloc, Rad52,
Taf6, Pold1, Rngtt, Ccnh, Trp53, Nelfb, Ciao1, Elob, Cavin1, Polr2b, Ttf1, Ncbp2, Rad23b, Supt5, Ctdp1, Gtf2h4, Ccnt1, Ciao2b, Rnmt, Polr2f
